Gene class: Cell line expression cluster 51: Myeloma - Immunoglobulins
Species: Homo sapiens
Database: Human Protein Atlas

Genes (676):
ABCD2, ABHD14A, ABHD3, ACBD4, ACKR5, ACSBG2, ACSM4, ADA2, ADAM18, ADAM29, ADAMDEC1, AFF1, AGBL3, AGO1, AL354822.1, AMPD1, ANKRD12, ANKRD23, ANKRD30BL, ANKRD31, ANKRD37, ANKRD45, ANKRD62, APOL2, APOLTP,
ARHGAP10, ARHGAP30, ARHGEF2, ARMC12, ARMC2, ASTN1, ATP8B2, AVPR1A, AXDND1, B4GALT3, BATF2, BBOX1, BCHE, BEX5, BGLAP, BHLHA15, BMI1, BMP6, BMP8B, BRDT, BTG2, BTN2A2, BX004987.1, C11orf71, C16orf86,
C19orf73, C1QB, C2, C20orf202, C21orf91, C4orf54, C5AR1, C5orf58, C7orf33, CACNG6, CALHM1, CALML4, CARD18, CASP10, CASP3, CASP8, CBX7, CCDC110, CCDC144A, CCDC163, CCDC187, CCDC192, CCDC197, CCDC32, CCDC73,
CCL5, CCNB3, CCNYL1B, CCR1, CCR10, CCR3, CD4, CD5L, CD8B2, CDH9, CDIP1, CDKN1B, CDNF, CEP128, CEP295NL, CES3, CES5A, CFAP46, CFHR4, CHIC1, CHIT1, CHST12, CIROZ, CLEC2L, CLEC7A,
CLIC2, CLN6, CNBD1, CNBD2, CNOT6L, CNTN5, COL4A3, COMMD3, COMMD3-BMI1, CORO7, CORO7-PAM16, COX7B2, CPEB3, CRP, CRYBB1, CSAG1, CSAG2, CSAG3, CT45A7, CT47A1, CT47A10, CT47A11, CT47A12, CT47A2, CT47A3,
CT47A4, CT47A5, CT47A6, CT47A8, CT47A9, CT47B1, CT55, CTAG1A, CTAG2, CTAGE6, CTCFL, CTSO, CX3CR1, CYP2R1, DCAF4L2, DCAF8L1, DCAF8L2, DDN, DDX53, DEFB116, DEFB131A, DEFB131B, DENND1B, DEPTOR, DERL3,
DGKE, DNAJC1, DNAJC5G, DNHD1, DPY19L2, DRD4, DUSP22, DUX4, EDEM3, EDNRB, EIF2AK3, EIF4E3, EMP3, ENAM, ENPP7, ENSG00000250264, ENSG00000254706, ENSG00000258674, ENSG00000262660, ENSG00000265118, ENSG00000275869, ENSG00000284554, ENSG00000285253, ENSG00000285827, ENSG00000289710,
ENSG00000290184, EPHA6, EPX, ERAS, ERMN, ERN1, EVI2A, EVI2B, EZHIP, FAAH2, FAM170A, FAM9A, FANCF, FATE1, FBH1, FBXO16, FBXO40, FBXO48, FGFR3, FKBP11, FLACC1, FMO4, FMR1NB, FOXI2, FOXO3,
FOXR2, FRZB, GABRR2, GAGE1, GAGE10, GAGE12C, GAGE12D, GAGE12E, GAGE12F, GAGE12G, GAGE12H, GAGE12J, GAGE13, GAGE2A, GAS2, GDPD4, GGN, GHDC, GLCCI1, GLT6D1, GOLGA6L22, GOLGA6L24, GOLGA6L6, GOLGA6L9, GOLGA8F,
GOLGA8G, GOLGA8S, GPATCH11, GPR25, GPR63, GPR75, GPRC5D, GPRIN3, GRIK4, GRK6, GRM3, H1-7, H2AL1Q, HDAC5, HELT, HLA-C, HOMER3, HOOK3, HSD17B8, HSPA1B, HTR2C, HTR3C, HYKK, IFITM5, IFNAR1,
IFNAR2, IFNAR2-IL10RB, IGF1, IGHA1, IGHA2, IGHD, IGHD2-2, IGHD2OR15-2A, IGHD2OR15-2B, IGHD3OR15-3A, IGHD3OR15-3B, IGHG1, IGHG2, IGHJ2, IGHJ3, IGHJ4, IGHJ5, IGHV1-3, IGHV1-45, IGHV2-26, IGHV2-5, IGHV3-23, IGHV3-30, IGHV3-35, IGHV3OR16-10,
IGHV3OR16-17, IGHV3OR16-8, IGHV4-30-2, IGHV4-61, IGKC, IGKJ3, IGKJ4, IGKV1-12, IGKV1-16, IGKV1-17, IGKV1-27, IGKV1-37, IGKV1-39, IGKV1-5, IGKV1D-13, IGKV1D-17, IGKV1D-37, IGKV1D-39, IGKV1D-43, IGKV2-40, IGKV2D-40, IGKV3-11, IGKV3-15, IGKV3-7, IGKV3D-11,
IGKV3D-15, IGKV3D-20, IGLC1, IGLC3, IGLC7, IGLJ1, IGLJ2, IGLJ3, IGLL5, IGLV1-40, IGLV1-44, IGLV1-47, IGLV1-50, IGLV2-11, IGLV2-14, IGLV2-18, IGLV2-23, IGLV3-10, IGLV3-16, IGLV3-21, IGLV3-22, IGLV3-25, IGLV3-27, IGLV4-3, IGLV5-45,
IGLV5-48, IL12RB1, IL21, IL2RG, IL6R, INHBC, INPP4A, INS, INSIG1, INSL6, IQCF6, IRF4, ITGB7, ITM2C, IZUMO1R, JADE1, JCHAIN, JSRP1, KCNA3, KCND1, KCNN3, KHDC3L, KIAA1217, KIF2B, KISS1R,
KLF11, KLF13, KLF2, KLLN, KRABD1, KRTAP10-2, LAIR2, LAX1, LDLRAP1, LEFTY2, LGMN, LILRB4, LIMD1, LIME1, LINC02203, LOC100288966, LOC122394732, LOC128092251, LOC128125818, LPIN1, LRRC37A2, LRRTM4, LTF, LUZP4, LY9,
LYG2, LYPD4, MAEL, MAF, MAFIP, MAGEA1, MAGEA10, MAGEA11, MAGEA12, MAGEA2, MAGEA2B, MAGEA3, MAGEA4, MAGEA6, MAGEA9, MAGEB10, MAGEB18, MAGEB2, MAGEB6, MAGEB6B, MAGEC1, MAGEC2, MAGEH1, MAGI2, MALRD1,
MAN1A1, MAN2A1, MANEA, MEI1, MEI4, MEIOSIN, MGAT3, MIB1, MIP, MLC1, MMP12, MORC1, MRGPRX2, MS4A13, MSR1, MUC15, MYCBPAP, MYEOV, MYOM2, MZB1, N4BP2L1, NAA11, NAIF1, NANOGNB, NDUFV2,
NLRP1, NLRP2B, NLRP5, NMRK1, NOBOX, NPIPB6, NPIPB8, NPIPB9, NRG2, NSD2, NTSR2, NXF2, NXPE3, OCSTAMP, ODAD3, OOEP, OR10AD1, OR13C2, OR13C5, OR13C9, OR2A12, OR2AG2, OR2C1, OR2K2, OR2V2,
OR4C6, OR4F17, OR4F3, OR4M2-OT1, OR4M2B, OR4N2, OR4N4, OR4N4C, OR4Q3, OR51B2, OR51B4, OR51B5, OR51B6, OR51I1, OR51I2, OR51M1, OR51Q1, OR52D1, OR6B1, OR7G3, OR8G3, P2RX7, PABPN1L, PACSIN1, PAGE1,
PAGE5, PANK4, PAQR6, PASD1, PBXIP1, PCDH12, PDIA2, PDK1, PIERCE2, PIM2, PIP4K2A, PIP5KL1, PLAAT2, PLAC1, PLAG1, PLEKHG4, PLEKHH3, PM20D1, PM20D2, PNMA5, POTEB3, POTEC, POTED, POTEE, POTEF,
POTEH, POTEI, POTEM, POU3F4, PPDPFL, PPIAL4A, PPP4R3C, PRAMEF11, PRAMEF4, PRAMEF7, PRDM1, PREB, PRKAG3, PRKD2, PRPF40B, PRSS1, PRSS2, PRSS38, PRSS51, PSTPIP2, PVALB, PYDC2, RAB28, RAB36, RASSF5,
RBM46, RBMXL2, RBMXL3, RFPL4A, RGPD4, RGS22, RHBDL1, RHOXF2, RHOXF2B, RNF122, RNF133, RNF148, RNF19A, RNFT2, RRAGD, RTBDN, RTP3, RUFY3, S100PBP, SAP30, SCN10A, SDC1, SELPLG, SEMA4A, SEPTIN14,
SERPINA2, SESN1, SETBP1, SIGLEC9, SIRAL2, SKA1, SLAMF7, SLC1A4, SLC22A1, SLC25A20, SLC25A42, SLC25A45, SLC25A53, SLC38A5, SLC39A8, SLC6A18, SLC9A9, SMARCB1, SMCO1, SMIM33, SNX18, SOHLH2, SPACA3, SPAG4, SPATA31C2,
SPATA31D1, SPATS2, SPCS3, SPESP1, SPMIP11, SPRYD4, SSR2, SSR4, SSTR3, SSX1, SSX2, SSX2B, SSX3, SSX4B, SSX7, ST3GAL6, STBD1, STS, SUB1, SUPT3H, SVIP, SWT1, SYCP3, SYVN1, TAS1R1,
TAS1R3, TCN2, TENT5C, TEX11, TEX13A, TEX13B, TEX13C, TEX19, TEX22, TEX53, TEX54, TFDP3, TFRC, TGIF2LX, TKTL1, TLCD5, TLE6, TMEM247, TMEM255A, TMEM72, TNFAIP8, TNFRSF17, TP53INP1, TPO, TPTE,
TPTEP2-CSNK1E, TRBV29-1, TREML2, TRIM27, TRPV3, TSC22D3, TSPYL6, TTC17, TTC32, TUBA3E, TUBG2, TXNDC11, TXNDC5, TYW1B, UBE2E1, UBE2J1, UPB1, UTP3, UTS2R, VCX, VCX3A, VCX3B, VHLL, VMAC, VPS37B,
VWC2, WBP2NL, WHRN, WNT10B, WSCD2, XAGE1A, XAGE1B, XAGE5, XCR1, XKR3, XKR6, ZBP1, ZBTB38, ZBTB40, ZC2HC1B, ZDBF2, ZNF275, ZNF280A, ZNF595, ZNF717, ZNF722, ZNF740, ZP3, ZP4, ZXDA,
ZXDB
